Organism: Danio rerio
Source: Alliance of Genome Resources disease annotations
Evidence codes: IEA electronic annotation

Associated genes (2):
- gata1b (GATA binding protein 1b): implicated via orthology, IEA based on GATA1 (Hsa)
- gata1a (GATA binding protein 1a): implicated via orthology, IEA based on GATA1 (Hsa)

Disease: X-linked dyserythropoietic anemia
An anemia characterized by early-onset anemia and bone marrow erythroid hypoplasia with variable neutropenia that has material basis in hemizygous splice-site mutation in the GATA1 gene on chromosome Xp11.23. This mutaion impairs expression of the long isoform of GATA1 but expression of a short form is seen.
Identifier: DOID:0112156
Synonyms: XLANP; X-linked anemia with/without neutropenia and/or platelet abnormalities; X-linked anemia with or without neutropenia and/or platelet abnormalities; X-linked dyserythropoietic anemia with abnormal platelets and neutropenia
Parent terms: is a X-linked recessive disease; is a neutropenia; is a blood platelet disease; is a anemia
